Organism: Homo sapiens
Source: Probes & Drugs

Targets (4):
- MAPK1 (mitogen-activated protein kinase 1): biochemical pActivity 4.4
- MAPT (microtubule associated protein tau): biochemical pActivity 4.4
- NPSR1 (neuropeptide S receptor 1): biochemical pActivity 4.9
- SKA: biochemical pActivity 5.37

Compound: PD228970
